Organism: Danio rerio
Source: FishEnrichr library GO Biological Process GeneRIF
Set type: genes linked to the term through PubMed papers that mention both

Genes (14):
pkd2, fbn3, klf4, actc2, tbx20, hdac5, 192346, cemip2, klf2a, tmsb4x, chsy1, has2, bmp4, tbx5a

Gene list: endocardial cushion morphogenesis (GO:0003203)
